Organism: Homo sapiens
Source: Enrichr library GO Biological Process 2026
Set type: genes annotated to a Gene Ontology biological process
Resource: http://www.geneontology.org/

Genes (69):
- YRDC (yrdC N6-threonylcarbamoyltransferase domain containing)
- ANKRD16 (ankyrin repeat domain 16)
- DUS1L (dihydrouridine synthase 1 like)
- PUS1 (pseudouridine synthase 1)
- PUSL1 (pseudouridine synthase like 1)
- SARS1 (seryl-tRNA synthetase 1)
- THUMPD3 (THUMP domain 3 tRNA guanosine methyltransferase)
- METTL6 (methyltransferase 6, tRNA N3-cytidine)
- TRIT1 (tRNA isopentenyltransferase 1)
- METTL1 (methyltransferase 1, tRNA methylguanosine)
- THADA (THADA armadillo repeat containing)
- TRMO (tRNA methyltransferase O)
- WDR6 (WD repeat domain 6)
- TRMT61A (tRNA methyltransferase 61A)
- TYW1 (tRNA-yW synthesizing protein 1 homolog)
- QTGAL (queuosine-tRNA galactosyltransferase)
- BCDIN3D (BCDIN3 domain containing RNA methyltransferase)
- TRUB1 (TruB pseudouridine synthase family member 1)
- TRDMT1 (tRNA aspartic acid methyltransferase 1)
- MOCS3 (molybdenum cofactor synthesis 3)
- LCMT2 (leucine carboxyl methyltransferase 2)
- GON7 (GON7 subunit of KEOPS complex)
- CDK5RAP1 (CDK5RAP1 mitochondrial tRNA methylthiotransferase)
- DUS4L (dihydrouridine synthase 4 like)
- ALKBH1 (alkB homolog 1, histone H2A dioxygenase)
- NSUN6 (NOP2/Sun RNA methyltransferase 6)
- ELP5 (elongator acetyltransferase complex subunit 5)
- OSGEPL1 (O-sialoglycoprotein endopeptidase like 1)
- TYW3 (tRNA-yW synthesizing protein 3 homolog)
- TRMT44 (tRNA methyltransferase 44 homolog)
- NAT10 (N-acetyltransferase 10)
- TARBP1 (tRNA guanosine 2 -O-methyltransferase TARBP1)
- CTU2 (cytosolic thiouridylase subunit 2)
- PUS10 (pseudouridine synthase 10)
- SSB (small RNA binding exonuclease protection factor La)
- DTWD1 (DTW motif tRNA-uridine aminocarboxypropyltransferase 1)
- OSGEP (O-sialoglycoprotein endopeptidase)
- THUMPD2 (THUMP domain 2 tRNA and snRNA guanosine methyltransferase)
- DTWD2 (DTW motif tRNA-uridine aminocarboxypropyltransferase 2)
- FTSJ1 (FtsJ RNA 2'-O-methyltransferase 1)
- PUS7 (pseudouridine synthase 7)
- THG1L (tRNA-histidine guanylyltransferase 1 like)
- METTL2B (methyltransferase 2B, tRNA N3-cytidine)
- METTL8 (methyltransferase 8, tRNA N3-cytidine)
- QNG1 (Q-nucleotide N-glycosylase 1)
- QTMAN (queuosine-tRNA mannosyltransferase)
- AARS1 (alanyl-tRNA synthetase 1)
- GTPBP3 (GTP binding protein 3, mitochondrial)
- TYW1B (tRNA-yW synthesizing protein 1 homolog B)
- TRMT10A (tRNA methyltransferase 10A)
- PUS3 (pseudouridine synthase 3)
- TRMT9B (tRNA methyltransferase 9B (putative))
- TRMT61B (tRNA methyltransferase 61B)
- TRMT1 (tRNA methyltransferase 1)
- CTU1 (cytosolic thiouridylase subunit 1)
- TYW5 (tRNA-yW synthesizing protein 5)
- TRMT112 (tRNA methyltransferase activator subunit 11-2)
- TRMT13 (tRNA methyltransferase 13)
- NSUN2 (NOP2/Sun RNA methyltransferase 2)
- DUS2 (dihydrouridine synthase 2)
- ALKBH8 (alkB homolog 8, tRNA methyltransferase)
- TYW2 (tRNA wybutosine-synthesizing protein 2)
- RPUSD1 (RNA pseudouridine synthase domain containing 1)
- TPRKB (TP53RK binding protein)
- DUS3L (dihydrouridine synthase 3 like)
- WDR4 (WDR4 tRNA N7-guanosine methyltransferase non-catalytic subunit)
- THUMPD1 (THUMP domain 1 NAT10 acetyltransferase adaptor)
- URM1 (ubiquitin related modifier 1)
- METTL2A (methyltransferase 2A, tRNA N3-cytidine)

Set: TRNA Modification (GO:0006400)
